Organism: Homo sapiens
Source: Rat Genome Database disease ontology annotations
Evidence codes: IAGP association of genotype and phenotype

Genes annotated directly (1):
- CARD11 (caspase recruitment domain family member 11): IAGP from ClinVar; IAGP from OMIM; IAGP from ClinVar PMID:17576681; 4 more

Disease: immunodeficiency 11B
A T cell deficiency characterized by defects in T-cell activation, increased IgE, eosinophilia and early childhood onset of moderate to severe atopic dermatitis that has material basis in heterozygous mutation in the CARD11 gene on chromosome 7p22.2.
Identifier: DOID:0111958
Synonyms: atopic dermatitis, elevated IgE, and eosinophilia; IMD11B; immunodeficiency 11B with atopic dermatitis
Parent terms: is a autosomal dominant disease; is a T cell deficiency
